# inositol tetrakisphosphate kinase activity

Organism: Caenorhabditis elegans
Source: Gene Ontology annotations
Aspect: molecular function
Evidence codes: IBA biological aspect of ancestor

Catalysis of the reaction: inositol tetrakisphosphate + ATP = inositol pentakisphosphate + ADP.

Genes annotated directly (1):
- ipmk-1 (Kinase): enables, IBA

Identifier: GO:0051765
Parent terms: is a phosphotransferase activity, alcohol group as acceptor; is a inositol phosphate kinase activity
Child terms with annotated genes: inositol-1,3,4,6-tetrakisphosphate 5-kinase activity (1)
